# Small intestine_CT1_macrophage

Organism: Homo sapiens
Source: Harmonizome dataset HuBMAP ASCT+B Augmented with RNA-seq Coexpression
Set type: cell type
Association: gene-cell type associations from curated genetic association studies
Measurement: association by various assays and literature curation

Genes (20):
C1QA, TYROBP, CD14, CSF1R, C1QB, FCER1G, C1QC, VSIG4, FCGR3A, CD163, FOLR2, MS4A4A, SIGLEC1, CD68, MS4A6A, MRC1, CLEC10A, MS4A7, MPEG1, FPR3
